Relations of Homo sapiens SLC1A3 in curated interaction databases, through Pathway Commons

SLC1A3 interacts with ABI1 (BioGRID) [PMID 35271311]; APBB1 (IntAct) [PMID 24284412]; ARF6 (BioGRID) [PMID 34079125]; ATG9A (BioGRID) [PMID 34369648]; BTN2A2 (IntAct/BioGRID) [PMID 32296183]; CAV1 (BioGRID) [PMID 34079125]; CDC42 (BioGRID) [PMID 31871319]; CFTR (IntAct) [PMID 36012204]; CIT (BioGRID) [PMID 31586073]; CLEC16A (BioGRID) [PMID 36538041]; CLEC2D (BioGRID) [PMID 33961781]; CLSTN1 (BioGRID) [PMID 33961781]; CUL3 (IntAct/BioGRID) [PMID 21145461]; CYFIP1 (BioGRID) [PMID 35271311]; DHFR2 (BioGRID) [PMID 33961781]; DIABLO (BioGRID) [PMID 33961781]; EFTUD2 (BioGRID) [PMID 28515276]; EPHB2 (IntAct/BioGRID) [PMID 35384245]; FLT4 (IntAct/BioGRID) [PMID 35384245]; HLA-B (BioGRID) [PMID 33961781]; HRAS (IntAct/BioGRID) [PMID 30194290, 30639242]; KCNK3 (IntAct) [PMID 36012204]; KCTD17 (BioGRID) [PMID 33961781]; KIF14 (BioGRID) [PMID 31586073]; KRAS (IntAct/BioGRID) [PMID 30194290, 30639242, 34079125].
SLC1A3 interacts with LAMP1 (BioGRID) [PMID 34079125]; LAMP3 (BioGRID) [PMID 34079125]; LAMTOR1 (BioGRID) [PMID 34079125]; LGALS3 (BioGRID) [PMID 24755837]; LGALS9 (BioGRID) [PMID 31995728, 33961781]; LYN (BioGRID) [PMID 34079125]; MAPT (IntAct) [PMID 35063084]; MARCKS (BioGRID) [PMID 34079125]; MGARP (BioGRID) [PMID 33961781]; MGST3 (IntAct/BioGRID) [PMID 32296183]; MOSPD2 (IntAct) [PMID 29858488]; NR3C1 (BioGRID) [PMID 31182584]; NRAS (IntAct/BioGRID) [PMID 30194290]; OBSCN (BioGRID) [PMID 33961781]; ONECUT1 (BIND) [PMID 14988562]; PDZK1 (BioGRID) [PMID 28514442, 33961781]; PDZK1P1 (IntAct) [PMID 28514442]; PLD3 (BioGRID) [PMID 35007762]; PLEKHA4 (BioGRID) [PMID 31091453]; PMAIP1 (BioGRID) [PMID 32913203]; PRNP (IntAct/BioGRID) [PMID 29791485]; RAB11A (BioGRID) [PMID 34079125]; RAB2A (BioGRID) [PMID 34079125]; RAB35 (BioGRID) [PMID 34079125]; RAB5A (BioGRID) [PMID 34079125].
SLC1A3 interacts with RAC1 (BioGRID) [PMID 31871319]; RAC2 (BioGRID) [PMID 31871319]; RAMP3 (BioGRID) [PMID 33961781]; RHOB (BioGRID) [PMID 34079125]; RHOF (BioGRID) [PMID 31871319]; RHOJ (BioGRID) [PMID 31871319]; SAFB (IntAct/BioGRID) [PMID 30021884]; SGK1 (HPRD) [PMID 12911626]; SLC1A1 (BioGRID) [PMID 33961781]; SNX27 (BioGRID) [PMID 34315543]; SNX9 (BioGRID) [PMID 35271311]; TCTN3 (IntAct/BioGRID) [PMID 26638075]; TMEM120B (IntAct/BioGRID) [PMID 32296183]; TMEM128 (IntAct/BioGRID) [PMID 32296183]; TMEM17 (IntAct/BioGRID) [PMID 26638075]; TMPRSS11B (BioGRID) [PMID 34709727]; TNFRSF1B (IntAct) [PMID 14743216]; TRIM67 (BioGRID) [PMID 36215168]; TYRO3 (IntAct/BioGRID) [PMID 35384245]; VAPB (BioGRID) [PMID 33961781]; VSIG4 (BioGRID) [PMID 33961781]; ZDHHC17 (IntAct/BioGRID) [PMID 24705354]; ZRANB1 (BioGRID) [PMID 35944360].